Organism: Xenopus tropicalis
Source: Gene Ontology annotations
Aspect: biological process
Evidence codes: IBA biological aspect of ancestor

Genes annotated directly: involved in, IBA (6):
- cacna1a (calcium channel, voltage-dependent, P/Q type, alpha 1A subunit)
- cacna1s (calcium channel, voltage-dependent, L type, alpha 1S subunit)
- cacna1f (calcium channel, voltage-dependent, L type, alpha 1F subunit)
- cacna1b (calcium voltage-gated channel subunit alpha1 B)
- cacna1c (calcium channel, voltage-dependent, L type, alpha 1C subunit)
- cacna1e (calcium channel, voltage-dependent, R type, alpha 1E subunit)

Further genes annotated to more specific terms (5):
scn3b scn2b LOC100496654 scn1b scn4b

GO term: membrane depolarization during action potential
The process in which membrane potential changes in the depolarizing direction from the negative resting potential towards the positive membrane potential that will be the peak of the action potential.
Identifier: GO:0086010
Parent terms: is a membrane depolarization; part of action potential
Child terms with annotated genes: membrane depolarization during cardiac muscle cell action potential (5)
